Organism: Sus scrofa
Source: Gene Ontology annotations
Aspect: molecular function
Evidence codes: IEA electronic annotation

Genes annotated directly (1):
- EIF2S1: enables, IEA

GO term: IRES-mediated translation initiation factor activity
A translation initiation factor activity that enables interaction with internal ribosome entry sites (IRESs) located within mRNA, promoting ribosome recruitment and assembly at internal initiation sites and translation initiation independent of the 5' cap structure.
Identifier: GO:0160297
Parent terms: is a translation initiation factor activity
